# ZMIZ1

Organism: Homo sapiens
Source: miEAA, miRTarBase mature

microRNAs (46):
hsa-let-7a-2-3p, hsa-let-7c-3p, hsa-let-7g-3p, hsa-miR-1180-3p, hsa-miR-1185-1-3p, hsa-miR-1185-2-3p, hsa-miR-1233-5p, hsa-miR-1249-5p, hsa-miR-1264, hsa-miR-1301-3p, hsa-miR-134-3p, hsa-miR-29b-2-5p, hsa-miR-331-3p, hsa-miR-335-5p, hsa-miR-3657, hsa-miR-4313, hsa-miR-4433a-5p, hsa-miR-4433b-5p, hsa-miR-4455, hsa-miR-4648, hsa-miR-4652-3p, hsa-miR-4654, hsa-miR-4743-3p, hsa-miR-4769-5p, hsa-miR-4795-5p,
hsa-miR-493-5p, hsa-miR-520d-5p, hsa-miR-524-5p, hsa-miR-609, hsa-miR-6515-5p, hsa-miR-662, hsa-miR-6715a-3p, hsa-miR-6715b-3p, hsa-miR-6748-5p, hsa-miR-6757-5p, hsa-miR-6772-5p, hsa-miR-6778-5p, hsa-miR-6797-5p, hsa-miR-6798-5p, hsa-miR-6846-3p, hsa-miR-6859-3p, hsa-miR-7114-5p, hsa-miR-8069, hsa-miR-874-5p, hsa-miR-93-5p, hsa-miR-96-5p
